Organism: Homo sapiens
Source: GenCC gene-disease validity submissions

Genes (1):
- AIMP1 (aminoacyl tRNA synthetase complex interacting multifunctional protein 1): moderate (autosomal recessive, Ambry Genetics); definitive (autosomal recessive, ClinGen) PMID:19717447 PMID:21092922; strong (autosomal recessive, Labcorp Genetics (formerly Invitae)) PMID:21092922 PMID:24958424; supportive (autosomal recessive, Orphanet) PMID:21092922; 2 more

Disease: leukodystrophy, hypomyelinating, 3
Identifier: MONDO:0009843
